Organism: Danio rerio
Source: FishEnrichr library GO Biological Process GeneRIF Predicted zscore
Set type: genes predicted for the term from their co-expression with genes already linked to it

Genes (80):
naca akt2 hspg2 kdm6ba fzd7a myh10 sec31a notch3 eng kdr creb3l2 net1 acvrl1 jam3b smo spry4 mmp15b wnt5b cavin1b gata6 piezo1 cad gata5 tfap2c mcamb
gli2b rock2a itgb1a selenon yap1 fgf3 cers2b myo18ab tpm4a pdgfra myo1cb cemip2 notch1b amotl2a cdh2 lama1 unc45b foxc1b frem1b gpc4 wls sulf1 fbn3 ism1 krt8
ephb4a erbb2 gli2a efnb2b col18a1a tp63 cav1 ephb4b gas6 ackr3b itga5 pes1 igf2bp1 inppl1a smad1 fermt2 pard6gb hmcn2 zeb1b ajuba lamb1a prpf8 greb1 dusp6 plod1a
socs3a cd2ap vclb ybx1 dlx3b

Gene list: striated muscle cell development (GO:0055002)
